# Polymerase proofreading-related adenomatous polyposis ORPHA:447877

Organism: Homo sapiens
Source: Enrichr library Orphanet Augmented 2021
Set type: genes associated with a disease
Resource: http://www.orphadata.org/

Genes (102):
ASF1B, ATAD3A, AURKB, BOP1, BUB1B, C19orf48P, CAD, CBX2, CCNF, CDC20, CDC25A, CDC45, CDCA5, CDCA8, CDT1, CENPO, CEP131, CEP72, CHAF1A, CHTF18, DAZAP1, DDX11, DDX12P, DHX37, DNMT1,
E2F1, EIF3B, ESPL1, EXO1, FANCA, FANCD2, FANCG, FANCI, FOXM1, GCN1, GINS2, GTPBP3, GTSE1, HASPIN, HAUS5, HNRNPL, HROB, ILF3, INCENP, KIF18B, KIF22, KIF2C, KIFC1, LIG1, LMNB1,
LMNB2, MCM10, MCM2, MCM3, MCM4, MCM5, MCM7, MKI67, MYBL2, MYO19, NCAPD2, NCAPD3, NCAPG2, NCAPH, NOC2L, NUP188, ORC1, PFAS, PKMYT1, PKN3, PLK1, POLA2, POLD1, POLE, PTBP1,
RAD54L, RCC2, RECQL4, RFWD3, RNASEH2A, SMPD4, SNRPA, SPAG5, SRRT, TACC3, TCF3, TCOF1, TEDC2, THOP1, TICRR, TIMELESS, TK1, TOMM40, TONSL, TRAIP, TRIM28, TROAP, UHRF1, VARS1, WDR62,
XRCC3, ZWINT
